Organism: Rattus norvegicus
Source: Rat Genome Database disease ontology annotations
Evidence codes: IDA direct assay; IEP expression pattern; IMP mutant phenotype; ISO sequence orthology

Genes annotated directly (53):
- Clu (clusterin): IEP PMID:14577867
- Nampt (nicotinamide phosphoribosyltransferase): treatment, IMP PMID:28032230
- Gfra2 (GDNF family receptor alpha 2): IEP PMID:15144875
- Ednrb (endothelin receptor type B): IEP PMID:18600494
- Fgf2 (fibroblast growth factor 2): treatment, ISO PMID:14664816
- Pecam1 (platelet and endothelial cell adhesion molecule 1): IEP PMID:22336118
- mt-Co1 (cytochrome c oxidase I, mitochondrial): ISO PMID:12076086
- Plau (plasminogen activator, urokinase): IEP PMID:20798533
- Aqp4 (aquaporin 4): IEP PMID:20216911
- Ptpn5 (protein tyrosine phosphatase, non-receptor type 5): IEP PMID:15555919
- Bcl2 (BCL2, apoptosis regulator): IEP PMID:24357921
- Adcy10 (adenylate cyclase 10): IEP PMID:22649251
- Atf2 (activating transcription factor 2): IEP PMID:10366744
- Ncam1 (neural cell adhesion molecule 1): ISO PMID:18757519
- Ngf (nerve growth factor): IEP PMID:28067793
- Rhoa (ras homolog family member A): IEP PMID:17534117
- Snw1 (SNW domain containing 1): IEP PMID:25074585
- Csf1r (colony stimulating factor 1 receptor): IEP PMID:20187850
- Myrf (myelin regulatory factor): IEP PMID:29915135
- Ednra (endothelin receptor type A): IEP PMID:18600494
- Arg2 (arginase 2): ISO from CTD PMID:30618589
- Amigo3 (adhesion molecule with Ig like domain 3): treatment, IEP PMID:23613963
- Cfl1 (cofilin 1): treatment, IDA PMID:27443501
- Pawr (pro-apoptotic WT1 regulator): IEP PMID:12836167
- Ep300 (EP300 lysine acetyltransferase): IEP PMID:21705428; ISO PMID:21705428
- Ngfr (nerve growth factor receptor): IDA PMID:20943663
- Pdgfb (platelet derived growth factor subunit B): IEP PMID:9893812
- Tradd (TNFRSF1A-associated via death domain): IEP PMID:18552980
- Ntrk1 (neurotrophic receptor tyrosine kinase 1): IDA PMID:20943663
- Igf1r (insulin-like growth factor 1 receptor): IEP PMID:23648097; IMP PMID:19484445
- Csf3 (colony stimulating factor 3): treatment, ISO PMID:20144610
- Tnfrsf1a (TNF receptor superfamily member 1A): IEP PMID:18552980; ISO PMID:14697498
- Hgf (hepatocyte growth factor): treatment, ISO PMID:21443522
- Gfra1 (GDNF family receptor alpha 1): IEP PMID:15144875
- Edn1 (endothelin 1): IEP PMID:18600494
- Jun (Jun proto-oncogene, AP-1 transcription factor subunit): IEP PMID:10366744
- Ybx3 (Y box binding protein 3): IEP PMID:11750989
- Aqp9 (aquaporin 9): IEP PMID:20216911
- Ntrk2 (neurotrophic receptor tyrosine kinase 2): IDA PMID:20357199 | treatment, IDA PMID:34245756
- Pax6 (paired box 6): IEP PMID:23297010
- Bax (BCL2 associated X, apoptosis regulator): IEP PMID:24357921
- Adnp (activity-dependent neuroprotector homeobox): IDA PMID:18414890
- Neo1 (neogenin 1): IEP PMID:21887516
- Bdnf (brain-derived neurotrophic factor): IEP PMID:11050383; ISO PMID:9520478 | treatment, ISO PMID:15140649
- Ctsb (cathepsin B): IEP PMID:18775855
- Fto (FTO, alpha-ketoglutarate dependent dioxygenase): IEP PMID:33664770
- Cdk2 (cyclin dependent kinase 2): IEP PMID:16723461
- C3 (complement C3): IEP PMID:14577867
- Nefm (neurofilament medium chain): IEP PMID:8501527
- Tlr4 (toll-like receptor 4): ISO PMID:23103505
- Gdnf (glial cell derived neurotrophic factor): IEP PMID:15144875
- Tlr2 (toll-like receptor 2): treatment, IDA PMID:19661221
- Kcnj10 (potassium inwardly-rectifying channel, subfamily J, member 10): IEP PMID:20216911

Disease: Optic Nerve Injuries
Injuries to the optic nerve induced by a trauma to the face or head. These may occur with closed or penetrating injuries. Relatively minor compression of the superior aspect of orbit may also result in trauma to the optic nerve. Clinical manifestations may include visual loss, PAPILLEDEMA, and an afferent pupillary defect.
Identifier: DOID:9008091
Synonyms: Cranial Nerve II Injuries; Optic Nerve Avulsion; Optic Nerve Avulsions; Optic Nerve Contusion; Optic Nerve Contusions; Optic Nerve Injury
Parent terms: is a optic nerve disease; is a Cranial Nerve Injuries
